Organism: Homo sapiens
Source: KEA3, ARCHS4.coexp library
Content: genes co-expressed with the kinase across public RNA-seq samples

Co-expressed genes (300):
SLC31A2, CCL4, PTPRE, HLA-DPB1, TNFSF12-TNFSF13, TBXAS1, IFI30, ALOX5AP, PLSCR1, AQP9, FCER1G, SMIM3, IFIH1, TOM1, CXCL16, CD300LB, MAFB, RNASET2, IFI35, RAB20, RHBDF2, GPX1, FAM20A, CEBPD, MMP19,
TREM1, IRF8, NLRP3, GPR132, TLR4, TYMP, SOD2, TNIP3, DDX60L, LY96, TREM2, FOSL2, HCK, CSF2RA, KLF6, LTC4S, ACSL1, CTSL, ADGRE2, PLEK, VMO1, MS4A6A, LHFPL2, SGK1, HLA-DRB4,
SIGLEC14, TMEM52B, PIK3R5, MANBA, IL1A, CLEC4E, CD163, HLA-DRB1, GLA, PLK3, HLA-DRA, NFKBID, CCR5, ADAP2, DSE, P2RX7, IL10RA, MS4A7, DUSP1, PLAUR, SLC15A3, NFKB2, C1QA, ZFP36, SOCS3,
RILPL2, CSF1R, FCAR, ITGAX, CD33, RGS2, HSPA7, MYO9B, HLA-DPA1, GPR183, STX11, LYN, MX2, RNF149, VSIG4, TNFAIP2, HCLS1, CD53, GNA15, FCGR2C, FCGR1A, NFIL3, ELF1, NAMPT, CXCL8,
IFNGR2, PFKFB3, RHOG, TNFAIP3, NPC2, LCP2, DUSP2, FCGRT, IL1RN, LAT2, RGS1, FOLR2, ZNFX1, TNF, RELT, CTSH, TICAM1, MAP2K3, IL27, CD300E, UNC93B1, PTPN1, PPP1R15A, HLA-DRB5, DRAM1,
NOD2, FTH1, TLR2, SLC2A5, PSTPIP2, IL6R, PER1, ZC3H12A, IL6, PILRA, CREG1, IGSF6, MSC, CD83, TNFRSF1B, IRAK2, CCR1, MYO1G, LILRB4, SLAMF7, CD302, ADORA2A, C5AR1, SLC11A1, HLX,
SH3TC1, RELB, ID2, CD274, CD4, RASSF4, IL3RA, LIPN, SH2B3, PLXDC2, CD68, TFEC, RIN3, SLC2A6, IL1B, AOAH, RNF144B, LILRB2, SAT1, CSRNP1, GNA13, IRF5, TNFAIP8, CPVL, CD300C,
JDP2, NAPSB, RNASE6, TMEM106A, CXCL3, GADD45B, HBEGF, BCL2A1, C3AR1, PLTP, IRAK3, C1QB, CCRL2, MS4A4A, ICAM1, IL18, PARVG, PLEKHO2, PTPN6, ACOD1, SAMSN1, RP2, INPP5D, NFKBIA, MCOLN2,
DOCK10, PIM3, DENND3, TRAF1, CD84, CASP1, CD80, LGALS9, EMILIN2, HAVCR2, SYK, LY86, SLC7A7, SIGLEC10, THBD, SRGN, P2RX4, NINJ1, CLEC7A, CCL3L1, AIF1, NPL, CLEC4A, SYNGR2, KMO,
CCL3, NFKBIZ, NFKBIE, METRNL, NR4A2, GPR84, FCGR2B, PNRC1, HLA-DMB, CD40, CD86, PIK3AP1, CD14, EHD1, LILRB1, NR4A3, FGD2, SLC16A10, SIGLEC7, CD74, RNF19B, HLA-DQB1, OLR1, ADAM28, USP36,
CCL3L3, CARD16, HLA-DMA, TYROBP, SIGLEC9, MPP1, AKAP13, SLC43A2, BCL3, BID, SERPINB8, ARID5A, PTGS2, SLCO2B1, OSM, PTGER4, C1QC, HLA-DOA, HLA-DRB3, THEMIS2, LAPTM5, STX4, CREM, TAMALIN, PELI1,
VAMP8, PLEKHO1, ZNF331, TNFSF13, SPHK1, IL10, MSR1, REL, AMPD3, LAIR1, CD48, CYBA, ALOX5, ETS2, GK, KDM6B, GPX1P1, LST1, APOE, DUSP5, PLCB2, CEBPB, SERPINB2, RIPK2, STAB1

Kinase: MAP3K8 (mitogen-activated protein kinase kinase kinase 8)
